# Carcinoma ex pleomorphic adenoma

Organism: Homo sapiens
Source: Enrichr library DisGeNET
Set type: genes associated with a disease
Resource: https://www.disgenet.org

Genes (19):
ERBB2, PLAG1, JAK2, NCOA1, STAT3, AR, MDM2, EGFR, TYK2, MAML2, HMGA2, HTC2, SRC, IL6, CDKN2A, TP53, NCOR1, CCND1, CRTC1
